Organism: Escherichia coli K-12
Source: Gene Ontology annotations
Aspect: molecular function
Evidence codes: IBA biological aspect of ancestor; IDA direct assay; IEA electronic annotation

Genes annotated directly (1):
- cca: enables, IDA PMID:22076379; IBA; IEA

GO term: CCACCA tRNA nucleotidyltransferase activity
Catalysis of the reaction: a tRNA with a 3' CCA end + 2 CTP + ATP = a tRNA with a 3' CCACCA end + 3 diphosphate.
Identifier: GO:0160016
Parent terms: is a cytidylyltransferase activity; is a catalytic activity, acting on a tRNA
